Organism: Homo sapiens
Source: Harmonizome dataset GO Biological Process Annotations 2023
Set type: biological process
Association: gene-biological process associations from curated gene annotations
Measurement: association by literature curation

Genes (7):
- SOX2 (SRY-box transcription factor 2)
- GLI2 (GLI family zinc finger 2)
- HESX1 (HESX homeobox 1)
- SIX3 (SIX homeobox 3)
- SOX3 (SRY-box transcription factor 3)
- SALL1 (spalt like transcription factor 1)
- NR0B1 (nuclear receptor subfamily 0 group B member 1)

Gene list: pituitary gland development
The progression of the pituitary gland over time from its initial formation until its mature state. The pituitary gland is an endocrine gland that secretes hormones that regulate many other glands. (Gene Ontology, GO_0021983)
Link: http://amigo.geneontology.org/amigo/term/GO_0021983
